# kynurenic acid biosynthetic process

Organism: Homo sapiens
Source: Gene Ontology annotations
Aspect: biological process
Evidence codes: IEA electronic annotation

The chemical reactions and pathways resulting in the formation of kynurenic acid, 4-hydroxyquinoline-2-carboxylic acid.

Genes annotated directly (1):
- KMO (kynurenine 3-monooxygenase): involved in, IEA

Identifier: GO:0034276
Synonyms: 4-hydroxyquinoline-2-carboxylic acid biosynthetic process; kynurenic acid anabolism; kynurenic acid biosynthesis; kynurenic acid synthesis
Parent terms: is a kynurenic acid metabolic process; is a monocarboxylic acid biosynthetic process
